retinoic acid binding
Canis lupus familiaris, Gene Ontology annotations

Binding to retinoic acid, 3,7-dimethyl-9-(2,6,-trimethyl-1-cyclohexen-1-yl)-2,4,6,8-nonatetraenoic acid.

Identifier: GO:0001972
Parent terms: is a retinoid binding; is a monocarboxylic acid binding
Aspect: molecular function
Evidence codes: IBA biological aspect of ancestor; IEA electronic annotation

Genes annotated directly (1):
- CRABP1 (cellular retinoic acid binding protein 1): enables, IBA

Genes annotated directly: enables, IEA (4):
CYP26A1, CYP26B1, RARA, SERPINA5
